# Golgi-associated vesicle

Organism: Gallus gallus
Source: Gene Ontology annotations
Aspect: cellular component
Evidence codes: IBA biological aspect of ancestor; IEA electronic annotation

Any vesicle associated with the Golgi complex and involved in mediating transport within the Golgi or between the Golgi and other parts of the cell.

Genes annotated directly (2):
- MAP6 (microtubule associated protein 6): is active in, IBA
- STK16 (serine/threonine kinase 16): part of, IEA

Genes annotated directly: located in, IEA (5):
- A0A8V1A189
- ADAM10 (ADAM metallopeptidase domain 10)
- APP (amyloid beta precursor protein)
- LRRK2 (leucine rich repeat kinase 2)
- STK26 (serine/threonine protein kinase 26)

Further genes annotated to more specific terms (51):
A0A8V1ABB1, AFTPH, AP1B1, AP1G1, AP1M1, AP1S2, AP1S3, AP2B1, AP4B1, ARCN1, ATP7A, CLBA1, CLRN1, CLTA, CLTB, CLTC, CLTCL1, COPA, COPB1, COPB2, COPE, COPG1, COPG2, COPZ1, CSPG5,
FURIN, GOPC, GPHRB, IGF2R, ITM2B, KDELR2, KDELR3, LOC107050649, PACSIN1, RAB26, RAB8A, RAB8B, RASSF9, SLC18A3, SMN, SORT1, SPPL2A, SPPL2C, STEAP2, SYNRG, TGOLN2, TMED10, TMED3, TMEM199, ZDHHC13,
ZDHHC17

Identifier: GO:0005798
Parent terms: is a cytoplasmic vesicle
Child terms with annotated genes: COPI-coated vesicle (15); trans-Golgi network transport vesicle (29); Golgi-associated vesicle membrane (36)
